Kdm1a (lysine (K)-specific demethylase 1A)
Mus musculus, TransmiR v3, ChIP-seq

Level 1: binding at a predicted promoter (213):
mmu-mir-101c mmu-mir-10a mmu-mir-1191b mmu-mir-1199 mmu-mir-12180 mmu-mir-12181 mmu-mir-12184 mmu-mir-12185 mmu-mir-12186 mmu-mir-12187 mmu-mir-12188 mmu-mir-12191 mmu-mir-12192 mmu-mir-12193 mmu-mir-12194 mmu-mir-12195 mmu-mir-12196 mmu-mir-12197 mmu-mir-12198 mmu-mir-12200 mmu-mir-12201 mmu-mir-12202 mmu-mir-12205 mmu-mir-12206 mmu-mir-1224
mmu-mir-1231 mmu-mir-126a mmu-mir-126b mmu-mir-1271 mmu-mir-130c mmu-mir-132 mmu-mir-135a-1 mmu-mir-135b mmu-mir-137 mmu-mir-138-2 mmu-mir-142a mmu-mir-146b mmu-mir-181c mmu-mir-181d mmu-mir-187 mmu-mir-1901 mmu-mir-1903 mmu-mir-1932 mmu-mir-193b mmu-mir-1941 mmu-mir-1945 mmu-mir-1946b mmu-mir-1952 mmu-mir-1956 mmu-mir-195a
mmu-mir-1970b mmu-mir-1970c mmu-mir-1983 mmu-mir-203b mmu-mir-204 mmu-mir-212 mmu-mir-2137 mmu-mir-219a-1 mmu-mir-219a-2 mmu-mir-21c mmu-mir-23a mmu-mir-23b mmu-mir-24-1 mmu-mir-24-2 mmu-mir-27a mmu-mir-27b mmu-mir-290a mmu-mir-291a mmu-mir-291b mmu-mir-292a mmu-mir-293 mmu-mir-294 mmu-mir-295 mmu-mir-300 mmu-mir-3063
mmu-mir-3079 mmu-mir-3080 mmu-mir-3083 mmu-mir-3083b mmu-mir-3086 mmu-mir-3089 mmu-mir-3095 mmu-mir-3100 mmu-mir-330 mmu-mir-338 mmu-mir-3473c mmu-mir-34b mmu-mir-34c mmu-mir-3547 mmu-mir-365-1 mmu-mir-374b mmu-mir-376a mmu-mir-376b mmu-mir-376c mmu-mir-3965 mmu-mir-3967 mmu-mir-3968 mmu-mir-421 mmu-mir-449a mmu-mir-449b
mmu-mir-449c mmu-mir-466k mmu-mir-483 mmu-mir-484 mmu-mir-486a mmu-mir-496b mmu-mir-497a mmu-mir-497b mmu-mir-504 mmu-mir-505 mmu-mir-5103 mmu-mir-5104b mmu-mir-5112 mmu-mir-5119 mmu-mir-5126 mmu-mir-5135 mmu-mir-5136 mmu-mir-5615-1 mmu-mir-5620 mmu-mir-5627 mmu-mir-599 mmu-mir-615 mmu-mir-6236 mmu-mir-6239 mmu-mir-6347
mmu-mir-6360 mmu-mir-6361 mmu-mir-6369 mmu-mir-6376 mmu-mir-6380 mmu-mir-6381 mmu-mir-6394 mmu-mir-6397 mmu-mir-6409 mmu-mir-6410 mmu-mir-654 mmu-mir-6546 mmu-mir-667 mmu-mir-674 mmu-mir-681 mmu-mir-682 mmu-mir-688 mmu-mir-6924 mmu-mir-6926 mmu-mir-6927 mmu-mir-6939 mmu-mir-6944 mmu-mir-695 mmu-mir-6957 mmu-mir-6980
mmu-mir-6981 mmu-mir-6982 mmu-mir-6991 mmu-mir-6995 mmu-mir-7004 mmu-mir-7007 mmu-mir-7012 mmu-mir-702 mmu-mir-7035 mmu-mir-7040 mmu-mir-7044 mmu-mir-7047 mmu-mir-7055 mmu-mir-7062 mmu-mir-708 mmu-mir-7085 mmu-mir-7088 mmu-mir-7091 mmu-mir-7094-1 mmu-mir-7094-2 mmu-mir-713 mmu-mir-718 mmu-mir-7210 mmu-mir-7211 mmu-mir-7212
mmu-mir-7213 mmu-mir-7215 mmu-mir-7216 mmu-mir-7220 mmu-mir-7223 mmu-mir-7226 mmu-mir-7227 mmu-mir-7229 mmu-mir-7233 mmu-mir-7239 mmu-mir-7240 mmu-mir-759 mmu-mir-762 mmu-mir-7653 mmu-mir-7656 mmu-mir-7658 mmu-mir-7671 mmu-mir-7673 mmu-mir-7688 mmu-mir-7a-2 mmu-mir-804 mmu-mir-8091 mmu-mir-8096 mmu-mir-8099-1 mmu-mir-8105
mmu-mir-8109 mmu-mir-8110 mmu-mir-8111 mmu-mir-8113 mmu-mir-8115 mmu-mir-8120 mmu-mir-873a mmu-mir-875 mmu-mir-876 mmu-mir-9-2 mmu-mir-9-3 mmu-mir-9718 mmu-mir-9b-3

Level 2: binding at a promoter supported by high-throughput data (602):
mmu-mir-6916, mmu-mir-6345, mmu-mir-467c, mmu-mir-450b, mmu-mir-3094, mmu-mir-669g, mmu-mir-6541, mmu-mir-103-1, mmu-mir-101b, mmu-mir-26b, mmu-mir-744, mmu-mir-199a-1, mmu-mir-7056, mmu-mir-7065, mmu-mir-344h-2, mmu-mir-8101, mmu-mir-6994, mmu-mir-6953, mmu-mir-3084-1, mmu-mir-7059, mmu-mir-500, mmu-mir-1981, mmu-mir-7021, mmu-mir-3103, mmu-mir-6387,
mmu-mir-210, mmu-mir-5113, mmu-mir-6899, mmu-mir-669m-1, mmu-mir-8095, mmu-mir-7031, mmu-mir-1893, mmu-mir-669a-12, mmu-mir-7654, mmu-mir-6911, mmu-mir-5623, mmu-mir-1943, mmu-mir-1898, mmu-let-7c-2, mmu-let-7i, mmu-mir-8102, mmu-mir-6938, mmu-mir-467a-6, mmu-mir-191, mmu-mir-6400, mmu-mir-326, mmu-mir-466a, mmu-mir-7022, mmu-mir-7006, mmu-mir-3569,
mmu-mir-7119, mmu-mir-361, mmu-mir-5133, mmu-mir-153, mmu-mir-6960, mmu-mir-1192, mmu-mir-5132, mmu-mir-466b-1, mmu-mir-6371, mmu-mir-139, mmu-mir-1964, mmu-mir-709, mmu-mir-6930, mmu-mir-5125, mmu-mir-6398, mmu-mir-3097, mmu-mir-5134, mmu-mir-466f-3, mmu-mir-1938, mmu-mir-6769b, mmu-mir-186, mmu-mir-1936, mmu-mir-7036a, mmu-mir-7073, mmu-mir-1955,
mmu-mir-7053, mmu-mir-5131, mmu-mir-8119, mmu-mir-6917, mmu-mir-690, mmu-mir-5122, mmu-mir-8092, mmu-mir-1306, mmu-mir-6978, mmu-mir-6918, mmu-mir-351, mmu-mir-6897, mmu-mir-3620, mmu-mir-3060, mmu-mir-5622, mmu-mir-467a-4, mmu-mir-6335, mmu-mir-7682, mmu-mir-7017, mmu-mir-214, mmu-mir-5618, mmu-mir-6921, mmu-mir-1249, mmu-mir-6910, mmu-mir-3474,
mmu-mir-3091, mmu-mir-148a, mmu-mir-1929, mmu-mir-6933, mmu-let-7f-2, mmu-mir-6975, mmu-mir-7578, mmu-mir-466d, mmu-mir-466b-5, mmu-mir-466h, mmu-mir-7015, mmu-mir-669o, mmu-mir-7675, mmu-mir-5106, mmu-mir-3473a, mmu-mir-467a-5, mmu-mir-6968, mmu-mir-3069, mmu-mir-7666, mmu-mir-7646, mmu-mir-7003, mmu-mir-1902, mmu-mir-669a-1, mmu-mir-219b, mmu-mir-1931,
mmu-mir-6359, mmu-mir-140, mmu-mir-664, mmu-mir-8107, mmu-mir-219c, mmu-mir-6946, mmu-mir-183, mmu-mir-5621, mmu-mir-669p-2, mmu-mir-466m, mmu-mir-5710, mmu-mir-6951, mmu-mir-3102, mmu-mir-3473d, mmu-mir-6989, mmu-mir-15b, mmu-mir-466g, mmu-mir-1843b, mmu-mir-7115, mmu-mir-7039, mmu-mir-3101, mmu-mir-1966, mmu-mir-15a, mmu-mir-692-1, mmu-mir-92b,
mmu-mir-5625, mmu-mir-6947, mmu-mir-7238, mmu-mir-3087, mmu-mir-6912, mmu-mir-467a-10, mmu-mir-691, mmu-mir-6971, mmu-mir-467b, mmu-mir-7079, mmu-mir-7661, mmu-mir-7049, mmu-mir-297a-4, mmu-mir-182, mmu-mir-7235, mmu-mir-5046, mmu-mir-6925, mmu-mir-7050, mmu-mir-7019, mmu-mir-10b, mmu-mir-6914, mmu-mir-3057, mmu-mir-466f-2, mmu-mir-6955, mmu-mir-6391,
mmu-mir-7084, mmu-mir-687, mmu-mir-106b, mmu-mir-7660, mmu-mir-344b, mmu-mir-7092, mmu-mir-1927, mmu-mir-697, mmu-mir-7665, mmu-mir-7054, mmu-mir-7224, mmu-mir-150, mmu-mir-92a-1, mmu-mir-1190, mmu-mir-7045, mmu-mir-6998, mmu-mir-17, mmu-mir-324, mmu-mir-7060, mmu-mir-344e, mmu-mir-6399, mmu-mir-223, mmu-mir-5709, mmu-mir-7057, mmu-mir-3112,
mmu-mir-467d, mmu-mir-450a-2, mmu-mir-344c, mmu-mir-8118, mmu-mir-6904, mmu-mir-3109, mmu-mir-7b, mmu-mir-3062, mmu-mir-344d-1, mmu-mir-693, mmu-mir-6949, mmu-mir-7013, mmu-mir-92a-2, mmu-mir-466b-8, mmu-mir-151, mmu-mir-7219, mmu-mir-466p, mmu-mir-5124a, mmu-mir-3076, mmu-mir-7082, mmu-mir-6961, mmu-mir-503, mmu-mir-7668, mmu-mir-6993, mmu-let-7d,
mmu-mir-466o, mmu-mir-466b-7, mmu-mir-344-2, mmu-mir-7036b, mmu-mir-7074, mmu-mir-107, mmu-mir-466f-1, mmu-mir-7027, mmu-mir-185, mmu-mir-344d-2, mmu-mir-3535, mmu-mir-218-1, mmu-mir-3058, mmu-mir-698, mmu-mir-8104, mmu-mir-5617, mmu-mir-7225, mmu-mir-363, mmu-mir-1668, mmu-mir-26a-2, mmu-mir-1962, mmu-mir-1930, mmu-mir-669c, mmu-mir-7664, mmu-mir-147,
mmu-mir-20b, mmu-mir-7657, mmu-mir-146a, mmu-mir-7090, mmu-mir-1896, mmu-mir-130b, mmu-mir-3108, mmu-mir-32, mmu-mir-342, mmu-mir-669a-11, mmu-mir-7667, mmu-mir-6908, mmu-mir-6915, mmu-mir-7029, mmu-mir-466e, mmu-mir-6956, mmu-mir-344g, mmu-mir-125a, mmu-mir-669b, mmu-mir-6935, mmu-mir-28a, mmu-mir-7677, mmu-mir-7083, mmu-mir-7041, mmu-mir-678,
mmu-mir-466b-6, mmu-mir-7026, mmu-mir-7005, mmu-mir-7648, mmu-mir-3473e, mmu-mir-1291, mmu-mir-7043, mmu-mir-7117, mmu-mir-297a-3, mmu-mir-33, mmu-mir-29b-1, mmu-mir-3088, mmu-mir-6964, mmu-mir-30c-1, mmu-mir-3098, mmu-mir-423, mmu-mir-6977, mmu-mir-467e, mmu-mir-669d-2, mmu-mir-6929, mmu-mir-7243, mmu-mir-99b, mmu-mir-3084-2, mmu-mir-383, mmu-mir-7028,
mmu-mir-96, mmu-mir-3075, mmu-mir-598, mmu-mir-3572, mmu-mir-3066, mmu-mir-6967-1, mmu-mir-879, mmu-mir-148b, mmu-mir-467a-8, mmu-mir-3068, mmu-mir-466c-1, mmu-mir-16-2, mmu-mir-7687, mmu-mir-1951, mmu-mir-669m-2, mmu-mir-6898, mmu-mir-706, mmu-mir-203, mmu-mir-6996, mmu-mir-669a-5, mmu-mir-6403, mmu-mir-3473g, mmu-mir-7663, mmu-mir-6919, mmu-mir-669a-7,
mmu-mir-3154, mmu-mir-6952, mmu-mir-6986, mmu-mir-6999, mmu-mir-425, mmu-mir-7087, mmu-mir-7676-2, mmu-mir-30e, mmu-mir-466c-2, mmu-mir-6903, mmu-mir-1198, mmu-mir-467a-9, mmu-mir-7651, mmu-mir-20a, mmu-mir-350, mmu-mir-6922, mmu-mir-6392, mmu-mir-669p-1, mmu-mir-669i, mmu-mir-669a-4, mmu-mir-7008, mmu-mir-6963, mmu-mir-568, mmu-mir-3082, mmu-mir-1968,
mmu-mir-7089, mmu-mir-8093, mmu-mir-6932, mmu-mir-343, mmu-mir-467a-3, mmu-mir-701, mmu-mir-7058, mmu-mir-669a-2, mmu-mir-7078, mmu-mir-8106, mmu-mir-6374, mmu-mir-546, mmu-mir-18a, mmu-mir-6976, mmu-mir-7000, mmu-mir-719, mmu-mir-5128, mmu-mir-704, mmu-mir-669a-9, mmu-mir-7237, mmu-mir-7669, mmu-mir-5098, mmu-mir-466n, mmu-mir-1843a, mmu-mir-7067,
mmu-mir-6539, mmu-mir-3081, mmu-mir-301b, mmu-mir-344h-1, mmu-mir-19a, mmu-mir-3618, mmu-mir-7652, mmu-mir-1892, mmu-mir-669d, mmu-mir-7016, mmu-mir-207, mmu-mir-8103, mmu-mir-1839, mmu-mir-7063, mmu-mir-671, mmu-mir-211, mmu-mir-6943, mmu-mir-6987, mmu-mir-8094, mmu-mir-6353, mmu-mir-6959, mmu-mir-466b-2, mmu-mir-466b-4, mmu-mir-1934, mmu-mir-6988,
mmu-mir-145a, mmu-mir-669j, mmu-mir-6936, mmu-let-7e, mmu-mir-181a-1, mmu-mir-6997, mmu-mir-6907, mmu-let-7a-1, mmu-mir-8114, mmu-mir-5101, mmu-mir-6418, mmu-mir-874, mmu-mir-6516, mmu-mir-6958, mmu-mir-5130, mmu-mir-297c, mmu-mir-30a, mmu-mir-8108, mmu-mir-7038, mmu-mir-7046, mmu-mir-22, mmu-mir-6913, mmu-mir-7064, mmu-mir-6901, mmu-mir-6962,
mmu-mir-6920, mmu-mir-9769, mmu-mir-6537, mmu-mir-760, mmu-mir-6928, mmu-mir-1947, mmu-mir-669e, mmu-mir-3061, mmu-mir-199a-2, mmu-mir-1950, mmu-mir-872, mmu-mir-669a-6, mmu-mir-6967-2, mmu-mir-1b, mmu-mir-345, mmu-mir-7002, mmu-mir-6992, mmu-mir-199b, mmu-mir-7081, mmu-mir-5121, mmu-mir-3064, mmu-mir-7674, mmu-mir-7048, mmu-mir-7071, mmu-mir-16-1,
mmu-mir-7009, mmu-mir-3113, mmu-mir-669k, mmu-mir-7024, mmu-mir-466q, mmu-mir-8100, mmu-mir-7655, mmu-mir-8097, mmu-mir-1933, mmu-mir-149, mmu-mir-6979, mmu-mir-7a-1, mmu-mir-501, mmu-mir-362, mmu-mir-6896, mmu-mir-6934, mmu-mir-5116, mmu-mir-6931, mmu-mir-6965, mmu-mir-129-1, mmu-mir-761, mmu-mir-29b-2, mmu-mir-1191a, mmu-mir-9768, mmu-mir-344-1,
mmu-mir-3067, mmu-let-7g, mmu-mir-7030, mmu-mir-7659, mmu-mir-188, mmu-mir-1894, mmu-mir-128-1, mmu-mir-877, mmu-mir-7670, mmu-mir-466l, mmu-mir-705, mmu-mir-5114, mmu-mir-6954, mmu-mir-29c, mmu-mir-694, mmu-mir-669h, mmu-mir-335, mmu-mir-669a-8, mmu-mir-7070, mmu-mir-7052, mmu-mir-378a, mmu-mir-30c-2, mmu-mir-30d, mmu-mir-7077, mmu-mir-3077,
mmu-mir-6407, mmu-mir-340, mmu-mir-652, mmu-mir-467a-1, mmu-mir-19b-1, mmu-mir-6937, mmu-mir-193a, mmu-mir-297b, mmu-mir-7023, mmu-mir-128-2, mmu-mir-7647, mmu-mir-375, mmu-mir-6942, mmu-mir-7068, mmu-mir-7116, mmu-mir-6973b, mmu-mir-542, mmu-mir-1958, mmu-mir-6538, mmu-let-7b, mmu-mir-103-2, mmu-mir-7034, mmu-mir-31, mmu-mir-8112, mmu-mir-6905,
mmu-mir-669f, mmu-mir-181b-1, mmu-mir-320, mmu-mir-5616, mmu-mir-101a, mmu-mir-18b, mmu-mir-3092, mmu-mir-6984, mmu-mir-1982, mmu-mir-7020, mmu-mir-301a, mmu-mir-29a, mmu-mir-6990, mmu-mir-3971, mmu-mir-19b-2, mmu-mir-339, mmu-mir-1942, mmu-mir-7051, mmu-mir-700, mmu-mir-5619, mmu-mir-7001, mmu-mir-8090, mmu-mir-1960, mmu-mir-6948, mmu-mir-677,
mmu-mir-669a-3, mmu-mir-7672, mmu-mir-669a-10, mmu-mir-450a-1, mmu-mir-491, mmu-mir-707, mmu-mir-7061, mmu-mir-7231, mmu-mir-7236, mmu-mir-466b-3, mmu-mir-331, mmu-mir-721, mmu-mir-686, mmu-mir-322, mmu-mir-6902, mmu-mir-7075, mmu-mir-1967, mmu-mir-143, mmu-let-7f-1, mmu-mir-93, mmu-mir-7042, mmu-mir-7676-1, mmu-mir-106a, mmu-mir-7037, mmu-mir-669l,
mmu-mir-6900, mmu-mir-6966, mmu-mir-8098, mmu-mir-6970, mmu-mir-7650, mmu-mir-532, mmu-mir-21a, mmu-mir-5123, mmu-mir-7033, mmu-mir-25, mmu-mir-1957a, mmu-mir-297a-2, mmu-mir-155, mmu-mir-467a-7, mmu-mir-6402, mmu-mir-7080, mmu-mir-5100, mmu-mir-467a-2, mmu-mir-5624, mmu-mir-7069, mmu-mir-1949, mmu-mir-344d-3, mmu-mir-2861, mmu-mir-466c-3, mmu-mir-3960,
mmu-mir-6945, mmu-mir-98
